# NONHSAG017518

Organism: Homo sapiens
Source: miEAA, NPInter mature

microRNAs (4):
hsa-miR-423-5p, hsa-miR-3184-3p, hsa-miR-212-5p, hsa-miR-132-3p
